Organism: Macaca mulatta
Source: Gene Ontology annotations
Aspect: molecular function
Evidence codes: IEA electronic annotation

Genes annotated directly: enables, IEA (4):
- GTF3C4 (general transcription factor IIIC subunit 4)
- KAT6A (lysine acetyltransferase 6A)
- KAT6B (lysine acetyltransferase 6B)
- KAT7 (lysine acetyltransferase 7)

Genes annotated directly: contributes to, IEA (5):
- BRD1 (bromodomain containing 1)
- BRPF3 (bromodomain and PHD finger containing 3)
- ING4 (inhibitor of growth family member 4)
- JADE1 (jade family PHD finger 1)
- MEAF6 (MYST/Esa1 associated factor 6)

GO term: histone H3K14 acetyltransferase activity
Catalysis of the reaction: acetyl-CoA + histone H3 L-lysine (position 14) = CoA + histone H3 N6-acetyl-L-lysine (position 14).
Identifier: GO:0036408
Synonyms: histone acetylase activity (H3-K14 specific); histone acetyltransferase activity (H3-K14 specific); histone H3-K14 acetyltransferase activity; histone lysine N-acetyltransferase activity (H3-K14 specific)
Parent terms: is a histone H3 acetyltransferase activity
